FCRLA (Homo sapiens): relations recorded in curated interaction databases

FCRLA interacts with ATG16L1 (BioGRID) [PMID 30196744]; SNUPN (BioGRID) [PMID 33961781].